Organism: Homo sapiens
Source: ChEA3, ENCODE ChIP-seq library
Content: genes bound by the factor in one ENCODE ChIP-seq experiment

Putative targets (1869):
COPG1, CREBZF, GSTO2, CCDC47, TTC33, NIF3L1, SPTLC1, SEPTIN2, TFAP4, ZNF724, SLC12A2-DT, SGO2, AEN, IFT43, EXD2, ORC3, SURF4, SSBP1, SYS1-DBNDD2, YKT6, RCC1, INTS5, ZNF629, EIF2B3, ACAD11,
ARPC1A, LAMP1, RIPK4, VPS16, SP140L, CAP1, ABHD2, HAX1, ZCRB1, ATP6V0D1, ZNF430, TIMM8B, PHOSPHO2, GEMIN7, NUFIP1, AKR1B1, RNF41, GPAA1, TRAPPC11, RRP8, ZNF324, SF3B5, HEBP2, POLR2J2, PIGQ,
ZNF350, STX6, SLC25A32, ZZEF1, NABP2, MED18, NOC3L, PRPF31, ADPRS, ZBTB37, TMED2, PMS2P3, GRPEL2, H4C13, NOAZFP, AAMP, ZNF235, FAM86C1P, RPS27, U2AF1L4, SLC30A9, COX4I1, RAB12, CASC3, MTF2,
MLYCD, GBF1, LARS1, USP4, PTCD1, APLP2, ZNF286A, EXOSC6, TXLNGY, SIRT7, STRADA, INPP5K, METTL2A, SARS2, ZMAT2, NDUFAB1, NICN1, TBX6, NUDT1, XPNPEP3, MRPL22, ATP5MF, TAF1D, RRP15, DHRS11,
THAP7, SDHAF2, SNHG1, CCP110, CNOT8, COPS7B, ERBIN, ZNF619, DPY19L4, PYGO2, ZNF431, RBM25, TMEM128, ZNF776, ASAH2B, NDUFB6, TRMT5, RAB4B, RACK1, TCEA1, GON4L, YIPF3, U2SURP, UTP25, FTH1,
AGGF1, USP3, RAD21, FIBP, RBMX, CDK11B, VPS18, RFC5, MRPL54, GLRX3, NDUFAF1, CCDC191, SLC25A3, INTS12, TXNDC17, DPH3, RMND1, VPS33A, EIF2A, ATP13A1, GPATCH2, SLC25A15, COX17, SRSF4, GGACT,
SYNJ1, CUL9, ZBTB6, SSNA1, COPS9, RAC1, SLC45A4, NSL1, PPIE, RPS6KB2, SLC35A3, IFT38, PCCA, RABGGTA, ZNF674, OSBPL11, BBS10, CCDC150, CRTC2, PLPBP, PIGL, SH2B1, SUMO1, WDR18, ACYP1,
LMTK2, TOB2, FBF1, TXLNA, RPL32, NAXD, PARN, ISG20, SURF6, ABHD17A, TIAL1, SNRPD2, THAP8, ZNF141, NUDT22, TENT2, TTLL1, WBP11, JPT1, MFN1, GPR39, PCYT1A, KRT18, CDC37L1, GFM2,
KCTD18, CYB5R4, TUT1, NF1, MIPEP, MRTO4, GLI4, PRECSIT, MARCHF6, COX16, RPA2, FBXW4, ABCA11P, EARS2, PIP4K2B, ZNF773, MRPL47, ZSCAN20, DRAP1, DDX19A, SIKE1, URB1, REXO4, RAD23A, SLC38A9,
FRA10AC1, FAM13B, TMEM184C, SNX19, STYXL1, TMEM33, TAF1B, SCAND3, RPS19, KDM3A, EIF3E, ACCS, CCT6B, DCAF7, GDI2, VPS41, CIAO2B, WDR54, MCPH1, WDR53, CENPQ, BLM, ZNF528, LIN7C, ZNF227,
SCFD2, CYB5B, LMBRD2, MRPL34, ZNF621, ZNF517, INO80C, RPL27, PGAP2, STX18, THADA, ZPR1, EAF1, GMPR2, HSP90AB1, CENPU, NCSTN, ZSCAN9, LPXN, FAU, VTRNA1-2, RSAD1, FKBP2, RPS19BP1, ELMOD2,
POLR2F, VPS37C, ACOT8, CENPL, STK11IP, SEPTIN10, MARF1, ATF6B, ULK4, CFAP36, MRPS7, SNHG6, BIRC6, AFTPH, UBE2D1, PAFAH2, ATP5MF-PTCD1, RSRC1, CSRNP2, UNC93B1, ZNF569, PNPLA4, OPA1, NFS1, ZNF513,
ZNF44, SYAP1, PRPF38B, DUT, KIF23, LCMT2, BACE1, DHX38, CTNS, RARS2, FAM174B, NCOR1, MIR212, CHTF8, ZNF121, MRPL58, CDK4, ELP3, SDHC, HUS1, TNFRSF10B, FADD, TNKS2, RPS26, ANAPC11,
SNRNP27, VWA8, BPNT2, RNF20, LIG4, SASS6, PDF, NOP14, BBS12, SLC33A1, ELAC1, AKR1A1, TMF1, STAT1, DDX47, STAT6, ZNF222, CCDC121, COPB2, TIPIN, AK2, TAF12, TP53RK, RPS3A, ZNF502,
SPIN3, SUPT4H1, UBA52, GPALPP1, CNST, POLM, FBXO24, WASHC4, WDR93, ZNF132, POLR2C, UBXN1, LYPD5, TARS1, ZC3HAV1, MRPS21, GTF2A1, PPP4C, PHRF1, UQCRQ, TERC, FRG1, MRPS26, PUS3, ZNF397,
LRFN4, ADAT2, AREL1, TRAF1, WRAP73, GNPTG, QARS, UCK1, ZNF268, SLC25A44, PAN2, HIPK1, GBA2, RLIM, TRIM44, HNRNPA1L2, GMEB1, SAT1, CACYBP, ACBD5, BIN3, TMEM160, BRMS1, FBXW11, BUD13,
KIAA0586, SEM1, COQ3, MIR3610, POM121, KLHDC3, FAM50B, MARK3, RTL8A, ZNF92, PTK2B, BABAM1, TM9SF1, COG7, TNFRSF10D, DNTTIP1, WDR43, KLHDC2, WARS1, SDF2, SETD6, DCAF10, TMX2, PUS1, TMEM186,
XRCC2, NUP107, DSTYK, AAGAB, TXNDC12, VTI1A, ZNF599, FICD, RPL28, RPS6KC1, RSF1, COPS2, TBC1D19, PAXBP1-AS1, RSBN1, MED17, SYCP2L, SPIN2B, CDK20, ZSWIM7, RPL39L, ATXN1L, RAI1, MAP2K6, ZER1,
GHITM, ARMC7, SBNO2, DMWD, CFAP53, GSPT2, PFDN2, NUDT21, JRK, BLOC1S1, ETF1, PSMC2, KIF9-AS1, HARS2, GORAB, NTAQ1, DNAJC14, METTL15, TBCB, CCDC77, RHEB, TMEM129, FNTA, FAM120AOS, CAB39L,
SLC25A16, RRAGA, SMARCD1, MIR2682, L3MBTL2, ASB1, FBXW8, CCDC82, XPOT, MED31, TSC2, DHX40, DRC4, POLR3D, EP400, MIB2, PPHLN1, PDE4A, BTG1, TMUB1, ZNF443, PEX12, SENP7, ZNF43, MOAP1,
TDP1, DNAJC24, TRIP4, CEP55, HAT1, RBM3, RAB8A, TIPRL, UBE2F, TRPT1, CHMP1A, ZNF16, AP4B1, TVP23B, SUDS3, CLNS1A, NDC1, MRM1, ZNF792, TPK1, MRPS11, FUNDC2, VTRNA1-1, RIN1, RAD51C,
NMNAT1, ZBED11, DCLRE1C, SMCHD1, CNOT10, SLC37A3, FAM32A, POGLUT1, POLDIP2, LANCL1, SGTA, PWP2, UNK, ZNF451, RBM45, PTCD2, ERLIN2, CMTM3, WDR55, RPRD1B, RNF207, VTA1, KNTC1, TMED3, ANKRD34A,
CS, SAAL1, CWC22, MCAT, COX18, ZNF81, ID2, METTL14, WDR73, ZKSCAN4, ZNF396, CENPP, DCP1A, ENY2, LETM1, ATM, MMAA, MRPL16, EIF3L, NCOA7, KLHL28, CBX8, PPP2CB, ZSCAN25, HMOX2,
PPM1G, DHX36, PSMC3IP, CCPG1, CRLF3, DDX20, GLOD4, UBE2Z, DPH7, GNL3L, DDX21, EIF6, SBDSP1, POLR2B, NSMCE2, COQ7, FUT4, CDK12, PDCD7, RNGTT, RPL39, RPS13, RFXANK, MCUB, DDX19B,
KDM5C, VMA21, NUBP1, PIK3C3, UBE4A, SDF4, MAP2K5, TOP3A, IDH3B, CCDC51, KTI12, ELOC, TWF1, CDK5RAP3, ZNF726, GGT7, UBE2J2, NECAP2, METTL18, MRPL33, IPO8, PILRB, ZNF419, FAM111A, ENTPD7,
HPS3, ARB2A, DCUN1D5, COPS7A, SENP2, UTP14A, METTL5, CDC26, ZSCAN32, SMARCE1, UMPS, ABCD4, DBF4B, HSD17B10, UBR4, AURKAIP1, SPATA2, DPY19L2, HINFP, SMARCAL1, ZNF160, RPL30, CYB561A3, POLR2J, SPHK2,
FBXO38, SECISBP2, TRAIP, CPEB3, HEXA, GCC1, ZDBF2, CCDC24, ZC3H15, DISP1, ZNF671, SLC35B2, GEMIN6, NSMCE4A, ELP1, NAGPA, ZNF182, LUC7L3, TBC1D7, MDM4, BRCA2, ZNF841, YJU2B, TMX2-CTNND1, DUS2,
UTP4, TASP1, RAB7A, KIAA0319L, ZNF211, ATP6V1H, RBM34, LAS1L, RNF113A, RBM15, TLN1, ZNF814, INO80B, ITGB1BP1, GPATCH11, PSMC1, RAB40C, CANT1, CSTF2T, SDHD, PSMC3, GOLPH3, SYS1, RNF31, GOLGA1,
CPSF7, ACER2, FAM174A, CDK5RAP1, JMJD8, ZDHHC4, ZNF331, EIF5B, GSTCD, ZDHHC7, DRC7, UBB, DFFA, NUP155, TRMT11, ACTL8, TSG101, RIDA, ZNF148, MTERF1, MRPL49, ZNF276, CPSF6, RMND5B, SLC35H1,
UEVLD, RPP14, ATXN7L3B, LRRFIP2, TSFM, RABL3, ERCC5, ROMO1, FASTKD4, HIGD2B, ATG4B, UGGT1, FYRD1, ETFRF1, RPL4, MRPL27, DELE1, DEPDC1B, FARSA, CNPY2, ZNF175, SEC31A, ZC3H13, MRPL39, FN3KRP,
VPS11, RAD54L, POP4, GOLGB1, SUPT5H, TBCE, SPTLC2, DCAF12, ECH1, GFOD3P, ZNF101, POLR2J4, ZNF417, ZNF12, TMEM60, EIF4A1, ZDHHC21, AGK, CLCN3, NFXL1, SLC35A2, RABGEF1, AP3B1, ITFG1, SEPTIN7,
ZNF611, SPTY2D1, LINC00265, APOBEC3B, ARF6, CBR4, AKIRIN2, SPOP, ECHDC2, WDR31, ZNF689, DHX57, COPE, PRELID1, TSLIG3A, LEMD3, EXOC2, URB2, MIR4453HG, COMMD4, DIDO1, HSBP1, ATG7, DDX46, NUP54,
GNPDA2, MRPL32, VPS33B, MRPL43, MRPL24, ZNF593, MINDY3, ASPSCR1, GUSBP4, ARFIP2, DRG2, MRPS18C, LLPH, PTS, COX6A1, DCTN3, RB1CC1, DHODH, GEMIN8, KIF22, AIFM2, TMUB2, SCRN2, IQGAP3, RSL1D1,
DIAPH3, SLC25A5-AS1, STX12, PGS1, MED20, SLC35E3, ZC3H3, MAP3K7, MED15, LRRC59, TUBA1C, MAP3K11, NPLOC4, ZNF256, ZNF234, DCDC1, PIGT, KIF24, SCO1, AKAP17A, SETD4, PPID, TECPR1, LMNB1, BBS4,
ZNF846, HACL1, ZRANB2, SLC35A5, RAD1, RNMT, RPL35, IPPK, ACP2, ALKBH4, ZNF221, PTPN6, KHDRBS1, CCDC39, SYF2, SCRN3, SDR39U1, MDH1, TMEM120A, ARF3, GFUS, THAP1, METTL2B, POLR2K, OGG1,
ERP44, STARD7, TMEM167A, EPN1, CTR9, SLC35B3, TGS1, TMEM161B, TSNAX, TMEM102, DRC3, LSM4, CIAO1, ZNHIT3, THBD, NADSYN1, SMARCD2, SEPTIN7P2, DDX41, ZC3HC1, ATG2B, ZBTB48, RPS11, TMEM175, SELENOO,
SAP30BP, ZNF512, DENR, PNPO, ZMPSTE24, RNF121, DDOST, SPATA4, MTFR2, FLOT2, RAD50, RPL18A, NDUFV1, PGBD4, EIF3I, SNHG11, TBC1D13, ARV1, TMX3, ERGIC1, RGL2, RPL3, ZSCAN12, RECQL5, TEFM,
RPLP0, FBXO46, YY1AP1, NBR2, KIAA0753, UGP2, SNHG8, TTPAL, MIR3175, ORMDL3, SNF8, ORC5, TIMM10B, SSR2, MIRLET7BHG, ACTL6A, STOML2, VPS13B, RIOK1, TAF1C, GDAP1, ERI2, MRPL38, GTF2H1, STN1,
S100PBP, ATP5ME, FKBPL, ZNF586, SSRP1, DHX8, KRABD4, ZNF317, TDG, ZBTB49, RPE, CCDC9, ZNF766, KIAA0825, ZNF23, CRADD, NOP10, EDF1, EDEM3, RPL13AP5, CTDSPL2, CCT5, USE1, EIF4EBP2, TACO1,
CLPP, LSM3, MRPS16, RNF135, TOP3B, NAT10, TSLIG1, PEX6, ARPP19, BRAP, RGP1, RPL13A, C2CD3, VPS26C, FANCC, HNRNPR, NSUN5, SCARNA2, MNAT1, VPS39, MELK, NOL7, MON2, DBT, ZDHHC6,
RPL36A, MRM3, UBXN8, GPATCH8, COG3, SLC4A2, FAF1, ME2, POLRMT, RPLP1, GOLGA4, TRAPPC1, CCT6A, FOSL1, SMYD5, SPAG8, TRAFD1, DPP9, H4C3, MTRF1, CCDC15, WDR24, CCNB1, KLC2, MIGA1,
ZNF595, LEMD2, ZNF45, RPL37A, PRR14L, THUMPD3, EDC3, MAX, RBBP9, XPC, RPL12, GIN1, SETDB1, COX5B, DTL, NPRL2, MANSC1, ELMO2, AGBL2, NEMP1, CUL7, RFWD3, PRPF18, GLIPR1L2, CWC15,
SDSL, PRUNE1, RNU12, RABL2B, HAGH, FUCA1, NDUFA1, SNRPD3, POLR3C, RANBP2, PSMA2, DIP2B, NDUFAF4, CCDC28A, CHPF2, TEX22, STAG3L4, CCDC43, NSUN3, ZNF772, PSMA3-AS1, SDR42E1, ANKS3, ZNF284, MRPS30,
BTF3, ZNF519, DPP3, ATXN10, RPL34, NEMP2, CRK, SUB1, CD68, EDEM2, FAM168B, TSEN15, RAD51D, ZBTB26, DMAP1, SARS1, PRPF40A, RGS5, CDC123, POLR3A, IPO13, ERCC4, DNAI7, VAMP3, SCNM1,
B3GALT4, ZNF335, DPH1, ZFYVE27, DIS3L2, COG1, GFM1, SPC25, ZNF142, YWHAB, DMTF1, MAGED1, AMD1, LNP1, NDUFA2, RIC3, WDR11, MYBBP1A, SRSF9, ACSF3, PHYKPL, EMC3, GEMIN2, WDPCP, DNAH7,
TUSC2, THOC5, PSME3, SELENOK, ZNF251, CDK11A, COMMD2, TPRKB, SRFBP1, ZNF266, ZNF805, DARS2, SREK1IP1, UTP3, TRIM37, SYT11, VPS37B, ZNF300, RRN3, AADAT, UBE2V1, TUBGCP3, RAD18, ZNF239, RPS6,
CYP4V2, ERLEC1, DXO, FASTKD1, STK16, ZKSCAN3, HARS1, CEP83, TSNAX-DISC1, METTL3, LRRC49, GPKOW, TBC1D15, ZNF197, NCBP1, JPX, PPP1R35, MRPL1, MIR4707, TOR1B, SENP5, CCDC57, KHDC4, INTS11, SWSAP1,
ARMC8, ALG8, SLC30A6, RNU11, TMEM35B, MIMS1, ZNF695, CEP164, PEX11A, TMED10, NARS1, YAE1, RTCA, KANSL3, SEC23IP, ZNF485, ZNF205, CYB561, DNAJB6, NOL6, TOR1AIP2, NKAPP1, TOB2P1, DVL2, GRN,
PDE12, TRMT61A, TRMT2A, CALR3, WDR83OS, TRAF6, SRRM2, LYSMD1, ATIC, CIAPIN1, CLINT1, FANCD2, B3GAT3, SNRPB2, USP39, EXO1, TGFBR2, E4F1, EXOSC4, RBM4, ZNF830, TMEM109, DIAPH1, PRPF4, MFAP3,
CYRIB, PPIL4, USP11, RPL36, ZNF84, HDHD2, NASP, COPG2, ZNF774, PALB2, FBXL18, SLC12A4, ZNF35, SLC38A6, NGDN, ZNF22, POLL, ATP6V0A2, CINP, WASHC5, PTRH1, LRSAM1, HIGD2A, XRCC4, XTBD1,
COX8A, EXD3, RPS3, TAF7, TRMT10B, CLEC16A, AP4E1, APTX, TPT1, IKBKB, ANKRD1, TTF1, UBL7, ZSCAN16, PSMB6, METTL6, HIRIP3, HPS6, CDKN2AIP, NUDT6, CARD8, ATP5F1B, MRPS27, GIT2, PLEKHA3,
SDAD1, NUS1, RPL36AL, EIF1B, ZNF169, SFSWAP, NOL8, INO80B-WBP1, EFCAB7, WDR48, SLC35F5, SAP30L-AS1, MIS18BP1, ZNF530, USP8, COPS5, TAF11, NDUFA13, POP1, ZNF140, KRT8, INTS7, STRAP, MAP3K13, NAT14,
ZNF2, YIPF4, ABRAXAS2, ATXN2, ZNF829, DDX10, DCAF15, CGGBP1, PAAF1, CNNM1, NELFB, KIAA1586, ZNF138, NCK1, PARK7, CLTA, CCDC126, STOML1, NSUN6, OCIAD2, PMS2, TMEM198B, ELAC2, TBCEL, EXOSC1,
ZNF552, RBBP5, COMMD6, LYAR, CEP120, PSMD6, ATP6V1D, PCIF1, FANCG, NEK11, ABITRAM, PGAP3, OSTM1, USP30, TRMT1, ODF2, METTL13, DYNC2I2, LHX2, GSTP1, NR1H2, CLUHP3, ZNF416, METTL23, PIERCE2,
TATDN3, VPS72, SART1, STX18-AS1, BSDC1, GUK1, TMEM126A, ZNF548, COG2, MRPL20, PSMD4, FCF1, ZBED8L, BFAR, TRMT6, GAR1, ST6GAL2, FBXL14, TKFC, NMT1, RPS21, E2F6, ZNF225, ALG5, CCT4,
ALDH3A1, ZNF546, MRPL48, RNASEK, RPL26L1, ZNF17, SNRNP40, TM7SF3, IK, DYNLT2, TOR1A, PEX3, POP7, OSBPL7, METTL9, MED11, ZSCAN21, POM121C, MTG2, MAGEH1, TYW1B, DHDDS, HAUS6, SMC2, ZFAND4,
TFAM, MRTFA, FSIP1, COA3, PIGY, TXNL1, PEX7, RPS2, GTF3C5, BCAS2, ZNF180, RER1, TRIM11, VRK3, VCF2, TAB3, LRRC58, TM2D3, ZNF815P, NKAP, ENTPD3-AS1, BOLA1, MTX3, EIF1B-AS1, UBE3B,
NUP58, TOR3A, SMAD4, VPS25, MRPL35, WDR25, RPL22L1, THSD1P1, PDCL3, VTRNA1-3, PAFAH1B3, EIF2B2, SNX3, ZNF213, RRM1, SLC25A53, SNHG3, TRIB1, TM9SF2, MED30, MIR1539, COIL, ZNF880, CMC1, BLOC1S5-TXNDC5,
SIX5, EIF5A, CFL1P1, CCDC22, MPV17, DUSP12, RARS1, CREB3, THOC2, PPCDC, TSLIG3B, GNAI3, TRAPPC4, THAP6, GABARAPL2, ALG10B, WDR76, SLC30A5, DLST, COA4, TAF2, ZNF202, NUDT9, LINC00526, FAM8A1,
ALAD, ZNF780B, MINDY1, ZC3H11A, LTV1, ZNF420, YIF1A, RPS4X, RP9, ZBTB17, HELB, TRMT112, AGL, LINC00473, ITPA, NOC4L, EIF2B1, CSNK1G3, NDUFA12, ULK3, CEP295, PSMA5, RWDD3, ZNF252P, CRBN,
MRPS18A, HSPE1-MOB4, RBM8A, GANAB, PREPL, EME1, WFDC3, IDUA, COQ10B, CHM, CIRSR, RPS5, GINS2, ZNF549, OGA, UBE2F-SCLY, ZKSCAN1, TUBGCP4, PARL, PIGU, ZNF112, MTF1, INTS9, HERPUD2, RAD9B,
VPS4B, PRAME, SLC60A2, ZNF155, ARFGAP1, MED8, HMG20A, MIR3655, POP5, KATNIP, DDX39A, ACOX3, FAM156A, SNAPIN, ARL8B, DPH2, FANCL, SEC61G, TXN2, SAR1A, VPS50, DNAL4, UBR2, RFC3, ITM2C,
TOX4, RNF123, TSLIG3C, NME1-NME2, UBR1, TCEANC, EHD3, MICOS10, IFNGR1, HSPE1, FGF14-IT1, WDR1, PIGG, LINC01530, STK38L, GAK, ZNF79, RPS27L, GOSR1, PDAP1, DET1, SLC67A2, AP1M1, GCC2, STAU1,
MAP9, NECAP1, ACLY, SLC25A38, TTC4, AP2B1, BAK1, SPA17, ZNF620, RAI14, PTPN1, BLOC1S4, KLHL20, TIMM9, HPD, RPF2, CARS1, TDP2, RBM39, SLC25A20, CWF19L2, WWOX, PRIM1, DDB1, ADAM10,
GALE, TAMM41, MARCHF5, SNRNP35, LZTFL1, SKP2, ALKBH3, KCTD5, ZNF264, BUB3, GALK2, TRIM4, ALKBH2, FBXW2, GLT8D1, MTFR1L, SF3B2, PRPF38A, PEX26, ARFRP1, TES, UTP20, NXT1, CWC25, FDPS,
POLR1E, TXNDC9, SHARPIN, WDR17, LOH12CR2, COQ10A, WDR70, G2E3, ZFYVE1, PLPP6, NAT9, E2F4, TRAPPC8, TSC1, ZNF283, ARHGEF18, PIH1D2, UNC45A, RNFT2, ZNF572, ZNF76, ZKSCAN8, RPL36A-HNRNPH2, ZNF580, RNF216,
DDX55, IP6K1, FBXW9, LUC7L, ZNF214, CLP1, DTYMK, MRPL30, ZNF585A, RPL26, ZNF337, TFIP11, RPF1, ZNF70, POGZ, UBE2V2, MIR4734, ANAPC2, TERF2, YIPF2, RAB1B, CNDP2, POLR2D, ANKRD54, TMLHE,
FAM185A, ZNF568, GATB, DEPDC4, CTU1, SRP14, ALKBH8, COG8, AFG2B, CYFIP1, TMEM68, EIF5, AVL9, RALA, TRAPPC10, GBA1, USP38, LAMTOR2, SWT1, GUSBP1, TINF2, B4GALT7, PRMT3, FLAD1, POLR1C,
EDC4, POT1, HSD17B11, RING1, BYSL, ZNF622, MAN1A2, CLDN12, CES2, KRT10-AS1, NOP58, DHX30, SEC22B, UTP23, RPS4Y1, MRPL28, TAF13, RPL13, CD46, TAF1A, LSM10, METTL25B, PIP4K2C, ZNF585B, HRH1,
TMEM214, ZNF582, ARHGEF2, HIBCH, ZCCHC7, ABHD13, RNF144B, ABCB7, SERPINB1, GPS2, TTC14, FAM120B, GOLM2, ZNF230, LEO1, RPL31, LIPH, YTHDF3, SLF1, NME1, TNS2, IFT56, TFB2M, TPX2, CHCHD3,
MED4, GNPAT, TIMM17A, IFT81, TTC31, PIGM, EXOC1, SZT2, ERV3-1, LRRC47, TSC22D4, ORC2, STK25, GMFB, RPS15, RRP36, RBSN, OFD1, PELI1, FAM86HP, ZNF324B, RBAK, SPRED2, POFUT2, DNAJC1,
DROSHA, YWHAZ, PYCR2, DZIP3, VAMP1, PEMT, DHX34, GTSE1, MAPK1IP1L, ALG11, ASB6, SOWAHC, CHD8, CD109, BBS1, NCAPH2, TTC23L, RCHY1, NEDD1, TMEM67, KIF18A, MOSPD2, DCAF5, MARS1, TRMT1L,
SFT2D1, ZNF285, ELOF1, NCBP2, ASB3, ATP5F1E, ZC3H10, METAP2, CSTF2, UTP11, GTPBP10, NIT1, TEX10, ENOX2, CXADR, MRPS23, FUZ, PLEKHM3, UBALD1, LARP4, ZCCHC9, FAHD1, ZNF770, CDCA8, MTRF1L,
SLC25A46, CSNK2A1, TMEM14B, RNF216P1, PPIL2, DNAJA1, MRPL52, CEP131, UBL5, GATAD1, ABCB8, GOSR2, KCTD11, ASTE1, SNHG9, POC1A, CTNNBL1, ATP5MC1, YBEY, CEP63, CHCHD2, DSCC1, CPD, BRCA1, VIRMA,
ZNF254, MMUT, MRM2, DCAF16, NOSIP, TFB1M, ERCC3, SF3A2, VMA12, RAB4B-EGLN2, MIR658, BORCS5, PDCD11, ALKBH1, ZFAND2A, DCTN5, FAM114A2, TTC32, EIF3M

Experiment (factor, cell type, genome): GABPA A549 HG19
